Increased Thoracic Vertebrae Number MP:0004651
Mus musculus, Enrichr library MGI Mammalian Phenotype Level 4 2024

Set type: genes associated with a phenotype
Resource: http://www.informatics.jax.org/

Genes (10):
Acvr2b, Dscc1, Fgfr1, Gdf11, Hoxa10, Myoz1, Npr3, Pcsk5, Rpl38, Zbtb16
